# 11679670

Organism: Mus musculus
Source: miEAA, miRBase Pubmed precursor

microRNAs (5):
mmu-mir-32 mmu-mir-28a mmu-mir-17 mmu-mir-33 mmu-mir-25
